Organism: Homo sapiens
Source: Enrichr library Rare Diseases AutoRIF ARCHS4 Predictions
Set type: genes associated with a disease
Resource: https://amp.pharm.mssm.edu/geneshot/

Genes (200):
MSN, ARAP1, FAM53B, LAPTM5, ADAR, RAB35, SF1, CYTH4, PIK3AP1, RPS6KA1, TMEM259, CTSS, ANXA11, ARHGAP4, SIGLEC9, CORO1A, PRKCD, CDC42SE1, TRANK1, PBX2, DNM2, SPI1, PIK3R5, PPP1R9B, PARVG,
ADAM8, ZNF710, TRAPPC10, CSF2RB, NFKB2, PPM1M, SIPA1, ARRB2, NCF1, TNIP1, LCP2, ADGRE5, AOAH, DCAF15, PTPRC, IRF1, FGR, FBRS, ELF4, TNFRSF1B, TLR2, NCF2, HLA-E, CMTR1, DENND4B,
LSP1, MYH9, ARHGEF18, WIPF1, LRP10, ITGAX, NCF1B, KLF13, APOBR, LGALS9, GMIP, SHKBP1, DOK3, PPP1R18, MAP3K3, IL10RA, FURIN, ELL, SEPTIN9, ARHGAP27, TMC6, GRK6, XPO6, ANAPC2, ARHGAP30,
NADK, IL17RA, GBP2, DOCK2, MYO9B, TGOLN2, CSK, HCK, PTK2B, CD4, LYN, CHST11, THEMIS2, GPSM3, PLCB2, AKNA, TLR8, BCL3, STXBP2, STX11, WDR81, TRAPPC14, PPP6R1, ACSL1, STAT5B,
OGFR, TAP1, ALOX5, CYTH1, ZDHHC18, PLEKHO2, KDM2A, SMAP2, TYK2, ARHGEF1, SBNO2, ADCY7, LILRB3, PACS1, PARP10, GAK, VASP, UPF1, RASSF5, HLA-A, STAT6, SUN2, UNC93B1, ARHGEF2, NBEAL2,
TMEM127, REXO1, SECTM1, NLRC5, TBC1D2B, CLASRP, WAS, MPEG1, ATP2A3, FMNL1, PIK3CD, ARHGAP45, MYO1F, AP5B1, RHOG, ZYX, RASGRP2, DOCK8, TNFRSF14, MAPKAPK2, TGFB1, LITAF, PTPN6, LILRB2, PILRA,
LRCH4, NOD2, STK40, RIN3, RAPGEF1, MGAT1, VSIR, MOB3A, CSNK1G2, MAN2B1, UNC13D, SH3BP1, CTDSP1, TRIM25, TCIRG1, HLA-B, TFEB, ISY1-RAB43, TEP1, OSCAR, RELB, GNAI2, EML3, MCL1, PRMT2IP,
GRK2, TLN1, RASA3, RASAL3, APBB1IP, HCLS1, CRTC2, NCKAP1L, LCP1, IGF2R, EFHD2, TMC8, CCDC88B, EHD1, IKZF1, IL4R, IL6R, MYO1G, LENG8, MLLT6, ABCA7, ZNF592, RELT, KHNYN, EHBP1L1

Gene set: Chronic myeloid leukemia
